Relations of Homo sapiens OPRD1 in curated interaction databases, through Pathway Commons

OPRD1 interacts with ADRB2 (BioGRID/HPRD) [PMID 11278447]; AGFG1 (BioGRID) [PMID 28388416]; ARRB1 (BioGRID/HPRD) [PMID 11259507]; ARRB2 (BioGRID/HPRD) [PMID 11259507, 28388416]; ATP2A2 (IntAct) [PMID 20528919]; AUP1 (BioGRID) [PMID 23840749]; CANX (IntAct/BioGRID) [PMID 11054417, 20528919]; CTXN3 (IntAct/BioGRID) [PMID 32296183]; DNM1L (BioGRID) [PMID 28388416]; DOK4 (BioGRID) [PMID 23840749]; EPN2 (BioGRID) [PMID 28388416]; GJA4 (BioGRID) [PMID 23840749]; GNA15 (HPRD) [PMID 14535952]; GNAI1 (HPRD) [PMID 11259487]; GNAI2 (BioGRID/HPRD) [PMID 1671672, 28388416]; GNAO1 (BioGRID/HPRD) [PMID 8393523]; GNAZ (HPRD) [PMID 9166747]; GPRASP1 (BIND/IntAct/BioGRID) [PMID 12142540, 15086532]; GRK2 (HPRD) [PMID 11040053]; HSPA4 (BioGRID) [PMID 11054417]; ITSN2 (BioGRID) [PMID 28388416]; KLHL3 (HPRD) [PMID 11259487]; MYOF (BioGRID) [PMID 28388416]; NAPG (BioGRID) [PMID 28388416]; OPRK1 (HPRD) [PMID 11069979].
OPRD1 interacts with OPRM1 (BioGRID/HPRD) [PMID 11069979, 21220103]; PICALM (BioGRID) [PMID 28388416]; PRKCA (HPRD) [PMID 11085981]; PRKCD (HPRD) [PMID 11085981]; PRKCE (HPRD) [PMID 11085981]; RBSN (BioGRID) [PMID 28388416]; RPRM (IntAct/BioGRID) [PMID 32296183]; SCAMP3 (BioGRID) [PMID 28388416]; SEC61A1 (BioGRID) [PMID 11054417]; SIAH1 (BioGRID) [PMID 23840749]; SIAH2 (BioGRID) [PMID 23840749]; SLC12A7 (IntAct/BioGRID) [PMID 32296183]; SLC13A4 (IntAct/BioGRID) [PMID 32296183]; SMAGP (IntAct/BioGRID) [PMID 32296183]; SORT1 (BioGRID) [PMID 28388416]; SPCS2 (BioGRID) [PMID 28388416]; SSTR4 (BioGRID) [PMID 24416361]; TFRC (BioGRID) [PMID 28388416]; TGFBRAP1 (BioGRID) [PMID 28388416]; TMEM237 (IntAct/BioGRID) [PMID 32296183]; TOM1 (BioGRID) [PMID 28388416]; VAPA (BioGRID) [PMID 23840749]; WLS (BioGRID) [PMID 23840749]; WWP2 (BioGRID) [PMID 28388416]; ZNRD2 (BioGRID) [PMID 28388416].